Organism: Mus musculus
Source: Gene Ontology annotations
Aspect: molecular function
Evidence codes: IBA biological aspect of ancestor; IDA direct assay; IEA electronic annotation; ISO sequence orthology; ISS sequence or structural similarity

Genes annotated directly (1):
- Cad: enables, IDA PMID:5125237; IEA; ISO; ISS; 1 more

GO term: aspartate carbamoyltransferase activity
Catalysis of the reaction: L-aspartate + carbamoyl phosphate = N-carbamoyl-L-aspartate + H+ + phosphate.
Identifier: GO:0004070
Parent terms: is a carboxyl- or carbamoyltransferase activity
